N6amt1 (HemK methyltransferase 2, ETF1 glutamine and histone H4 lysine)
Mus musculus, ChIP-Atlas target genes

Method: ChIP-seq peaks within 1 kb of the transcription start site, averaged over public experiments; at most 1,000 genes are listed

Genes ranked by mean peak score (1000):
Sdhaf2, Cpsf7, Zfx, Rbm33, Nrbp1, Tcf12, Ube2l3, Ino80d, Slc10a7, Rbmxl1, Zfp746, Atxn7l3b, Smarce1, Dhx15, Akap9, Myl4, Cdc27, Cnbp, Arglu1, Nacc1, Smndc1, Sem1, Sf3b3, Cog4, Marchf5,
Cpeb3, Rbbp6, Rbm39, Dido1, Ptpmt1, Axin1, Hnrnpul1, Mkln1, Kmt5b, Cwc22, Wbp11, BC049715, Zfp518a, Nfyc, Siah1a, Kdm3b, Polr2m, Pdcd6ip, Maml1, Tlk2, Ccnj, Wdr41, Rab11fip2, Prpf39, Kat6a,
Scyl3, Ino80, Zfp532, Klf11, Pskh1, Tnpo1, Snrpd1, Baz2b, Strn4, Fkrp, Ccar1, Rpl19, Rnf220, Ptbp2, Atp9b, Ankrd40, Rbm12, Cpne1, Socs6, Wiz, Galnt11, Snrpb, Zfp148, Npepl1, Ncoa5,
Rpl5, Gtf2ird2, Atp6v1g1, Ythdf2, Srsf6, Kcmf1, Tcea1, Elavl1, Slk, Kdm1a, Cpsf6, Snx17, Eif2b4, Smarcad1, Relb, Eif4g1, Ptpn11, Rac1, Pcif1, Tent2, Tcerg1, Chmp3, Zcrb1, Pphln1, Mob4,
Nckap1, Uri1, R3hdm2, Fip1l1, Dusp16, Gatad1, Slirp, Nrp, Alkbh1, Dis3l, Ccdc91, Cfl2, Rptor, Sltm, Hnrnpm, Tm2d1, Pum2, Aven, Cers2, Anxa9, Prcc, Pcmt1, Lats1, Ythdc1, Lemd2,
Ythdf1, Scmh1, Srpk1, Zc3h4, Dnajb6, Slc35d1, Pcgf3, Eif3e, Gabpb1, Gnas, Btf3l4, Chtop, Nrf1, Fbxl3, Rbm12b2, Fam204a, Usp47, Bpnt2, Epc1, Iws1, Pank3, Ppp1r9a, Sf3b1, Pom121, Dzip3,
Cip2a, Ccdc50, Myef2, Crebzf, Rnf169, Yrdc, 1110065P20Rik, Rbm26, Scaf8, 9530068E07Rik, Prrc2b, Ube2r2, Rps7, Rps3a1, Itsn2, Zfp280d, Wdr43, Eif3a, Thoc7, Rps6, Eif4h, Zmynd11, Lrp6, Paip1, Nsmce4a,
Slc25a40, Dbf4, Dhx30, Sec24b, Zfp326, Slc72a1, Rab2a, Dicer1, Cul1, Uqcrh, Lrrc41, Mcu, Map4k4, Ywhae, Ufc1, D5Ertd579e, Nr2c2, Rfx3, Tm9sf3, Taok1, Rbm6, Cacul1, Dnttip1, Ythdf3, Map2k4,
Bmpr1a, Hnrnpr, Msantd3, Cct2, Zfr, Napa, Stx3, Senp6, Zfp638, Tmem131, Zfp507, Brpf3, Mrpl3, Atad2b, Rps23, Crebbp, Anapc11, Alyref, Rpl17, Rps29, Mmadhc, Btf3, Rab7, Ndst1, Hnrnpa0,
Ranbp2, Usp24, Hnrnpd, Pura, Dcun1d1, Tmem214, Tia1, Rheb, Zkscan8, Usf2, Lpgat1, Drc8, Zfp236, Pcid2, Cul4a, Phf2, Cyth2, Elk4, Zfp384, Scaf11, Zfyve9, Fam193a, Smad5, Napepld, Sfpq,
Sugct, Nipal2, Mplkip, Hexim2, Hsd17b12, Phrf1, Nipsnap2, Rpl13, Lrrc47, Mettl9, Eif2s2, Tpp2, Ankrd11, Usp14, Txndc15, Wdr33, Zkscan3, Psmd14, Csnk1d, Hectd1, Top2b, Zcchc7, Mex3c, Fam133b, Mafg,
Topbp1, Mtmr2, Phlpp2, Snrpe, Rpl29, Prpf8, Ppm1g, Rdh14, Ndfip1, Mta1, Cct4, Tmed5, Smim10l1, Ccdc18, Zfp869, Pum1, Psph, Hint1, Cct6a, Snx4, Kdf1, Gm42323, Zfp91, Lpxn, Coq10b,
Capza2, Klhl24, Psma2, Mrpl32, Brd7, Rbm15b, Grsf1, Dennd1b, Med15, Atf4, Mbd2, Tnrc6c, Atxn7, Pdcd7, Nup42, Anp32b, Rc3h1, Zbtb17, Mff, Map3k2, Ddx23, Wdr48, Zfp592, Dhx9, Zfta,
Ulk1, Carnmt1, Ctdsp1, Tbk1, Ppm1a, Psmb7, Khsrp, Bach1, Uhmk1, Ppp1cb, Zfp335, Gabpa, Atp5pf, Rpl26, Slc5a6, Atraid, Polr3e, Csnk1e, Snw1, Patj, Eif4e2, Eif3m, Itgb1, Galk2, Cops2,
Usp3, Zfp821, Rpl6, Bnip2, Uhrf2, Ubap2l, Ltap1, Kansl1, Fam76b, Cep57, Ehmt1, Dtwd2, Rps14, Ints12, Gstcd, Rsrc1, Mdm4, Atxn1l, Zfp617, Ice2, Dhx36, Fhip2a, Top1, Prrc2c, Katnbl1,
Rab22a, Zfp292, Zdhhc20, Sft2d3, Fbxw11, Hjurp, A730008H23Rik, Rpl36, Rabl6, Slc35e2, Ralgapb, Cox7c, Ssr3, Rabep1, Pnn, Tapt1, Cbfa2t2, Rpl32, Sumo1, Pak2, Gmeb1, Iqcb1, Eaf2, Csnk1g3, Cmas,
Ptk2, Atp2a2, Rpl27, Evi5, Agpat3, Gnb1, Zcchc9, Nae1, Ca7, Vcp, Trim39, Psma3, Arf5, Trim33, Sik3, Pafah1b2, Mapk6, Ube2n, Cdc42, Psmd6, Zfp1, Ssb, Dazap2, Tnks, Rai1,
Fam185a, Ccdc146, Ube2e1, Wapl, Rala, Luc7l, Ctnna1, Qser1, Gtpbp6, Fnip1, Mapkapk5, Rc3h2, Psmb2, B230219D22Rik, Nuak1, Phf20l1, Pmpcb, Cep43, Csnk2a2, Rsbn1l, Phc2, Rad23b, Map7, Zranb2, Klhl9,
Rab30, Slc39a10, Mthfd2l, Rpl22l1, Zfp62, Sharpin, Prdm11, Maf1, Sos1, Prdm2, Naa15, Map3k20, Dnajc11, Smad4, Prpf4b, Vps54, Kansl3, Cep63, Anapc13, Klf7, Slc25a46, Dcaf1, Dars1, Gmps, Smu1,
Pcbp2, Nr4a2, Mtpn, Agbl3, Tasor, Rbks, Gpatch8, Babam2, Eif4a3, Actr2, Epc2, Selenot, Zfp422, Spink10, Metap1, Fbxo38, Tdrd3, Ktn1, Zfp655, Rnf19a, Tnks2, Stip1, Slc39a9, Erh, Dnaja2,
Zfp606, Ndufb1, Cpsf2, Abl1, Rft1, Oxsm, Ngly1, Cul5, Trp53bp2, Smarcc1, Zmym4, Peli1, Srrm1, Rab5a, Sub1, Mios, Pcnp, Ankrd52, Tmem70, Sumf1, Malsu1, Ppp2cb, Ipo7, Armh3, Xpo6,
Tesk1, Hipk3, Amfr, Znrf2, Tmem170b, Kmt2d, Acvr2b, Srsf4, Shoc2, Bbip1, Ubxn2a, U2surp, Rpl22, Otub1, Fbxo4, Braf, Dock7, Cdc37l1, Pggt1b, Fbxl5, Sestd1, Chd1, Zfp777, Rab11b, Bptf,
Tbc1d5, Fubp1, Dnajb4, Phf14, Bcl7b, Arfgef1, Abl2, Fbxw4, Uqcrfs1, Fgd4, Pabpn1, Serpini1, Pdcd10, Ckap5, Zfp629, Xpo7, Rnf32, Erdr1x, Ppp4r2, Marchf7, Nsfl1c, Pole4, Eif3j2, Eif3j1, Trpc4ap,
Arhgap21, Vps4b, Nek9, N4bp2, Mier3, Mib1, Etaa1, Rab1a, Pradc1, Cct7, Appl1, Pex7, Nfkb1, Dusp11, Psme4, Bzw1, Ubr3, Ambra1, Sun2, Pelp1, Cyhr1, Phf10, Mfsd6, Fam174a, Sppl3,
Man1a2, Eif4g2, Ubqln1, Rps17, Taf5, Rela, Mtdh, Wdfy3, Rps27l, Rpl37a, Clint1, Zxdb, Nup205, Nudt3, Ago2, Arl5a, Bcl2l13, Tcte3, Prdm15, Ppp4r3b, Dynlt2a2, Ermardl1, Dynlt2a3, Brd1, Bend3,
Zfp513, Khdc4, Rpl27a, Pik3ca, Fbxl14, Tfdp1, Rapgef1, Nono, Akirin2, Pnpla8, Morc2a, Hspa4, Gosr1, Cep15, Extl3, Tagap1, Atp5mc2, Apc, Unc50, Rcn2, Coa5, Cdk12, Zfp618, Osbpl11, Ist1,
0610030E20Rik, U2af1, Grk2, Btg3, Snx9, Rasa2, Nudt19, Ep300, Rab18, Pink1, Fam98b, Tcp1, Mrpl18, Coro1c, Adipor1, Rcbtb2, Hif1a, Gorasp2, Nfxl1, Mob1b, Atp9a, Slc4a7, Pan3, Nab1, Macroh2a1,
Hnrnpa3, Zc3h12c, Sfswap, Itch, Mterf1b, Mettl25b, Pvr, Isg20l2, Ryk, Kbtbd2, Rpl9, Nr1d2, Lias, Hmgxb4, Thrap3, Zwint, Zfp609, Strn3, Psmd4, Ap4s1, Zmym5, Ythdc2, Med21, Lrch3, Hdgf,
Clk4, Camsap1, BC049762, Setd2, Rnf2, Nfyb, Gigyf2, Ei24, Ppp2r2a, Papola, Nsmaf, Akr1a1, Agap3, Usp7, Rufy1, Rpl18a, Rnf10, Rps3, Grk5, Zfp839, Ociad1, Trim41, Ppp2ca, Zfp523, Pwwp2a,
Larp1, Erbin, Ppp6r2, Zbtb8os, Wdr36, Thap1, Rbbp4, Psmc2, Nt5c2, Hnrnpc, Vopp1, Plekhf2, Rps8, Ulk2, Ark2n, Micu2, Smo, Sephs1, Xrn2, Mta3, Kmt2e, Zc3h11a, Zbed6, Yipf4, Rpl24,
Herpud2, Larp4, Taf1d, Src, Cebpg, Arih1, Bkgd, Ybx3, Vamp3, Tm9sf2, Mcmbp, Eif5, Cdv3, Zbtb41, Stau1, Dctn2, Wtap, Tomm70a, Letm2, Kras, Naca, Zbtb10, Tubd1, Rps6kb1, Pdcd6,
Gosr2, Arhgef7, Ermardl2, Serinc3, Lman2, Ccnt2, Zfp451, Stx16, Paxip1, Kctd3, Ibtk, Zfp799, Dennd6a, Vps37a, Ube2q1, Cnot7, Psmd12, Nmd3, Kctd18, Fbxl17, Dlst, Krcc1, Ddx6, Rplp0, Cand1,
Hnrnpab, Fbxw8, Ccny, Rnf146, Rad21, Rpl11, Gadd45gip1, Usp25, Marcksl1, Jak1, Cox20, Syngr2, Prkag2, Rsrc2, Kntc1, Gm9222, Akap10, Rpl31, Gsk3a, Zbtb26, Rps27a, Rabgap1, Clhc1, Zfp740, Tjp1,
Csad, Carm1, Zfp74, Zbtb44, Tmem243, Stag1, Creb1, Usp40, Eri1, Stk25, Rnf4, Pkn2, Irf2, Mzt1, Bora, Gsk3b, Dtx4, Dnlz, Akt1, Zfp644, Tmem33, Atf1, St7, Rmi1, Mta2,
Hnrnpk, Dot1l, Sri, Ralgds, Mterf1a, Zbtb45, Ergic2, Srek1ip1, Cwc27, Vps26a, Sac3d1, Nxf1, Gpbp1, Usp30, Ube2i, Ptpn9, Mdm2, Trim7, Slf1, 2210408I21Rik, Ttc17, Rfk, Ptp4a1, Rnf11, Sin3b,
Hsp90aa1, Furin, Brd4, Avl9, Ranbp3, Mrpl11, Pdss2, Irak1, Cnot1, Ahctf1, Cdc5l, Pdcd4, Nup153, Nub1, Ints14, Copb1, Grhl2, Zfp868, Usp22, Nedd4, Csde1, Cnih1, Chmp1b, Atg16l1, Tmem248,
Tab2, Rpf1, 1110004F10Rik, Tvp23b, Dnaja1, Galnt1, Ints15, Champ1, Phf7, Bap1, Tbc1d9b, Snu13, Reep3, Ankrd13c, Kif5b, Fzd6, Btbd7, Washc3, Rpl15, Rp9, Nkiras1, Kdm4d, Fxr2, Cwc15, Ugp2,
Tango6, Prkar1b, Dnaaf5, Cmtm6, Cdk2ap1, Stk3, Spata1, Ndfip2, Gng5, Arf4, Cdk17, Zscan25, Opa1, Lig3, Gtf3c3, Ube2e3, Maco1, Ywhaq, Ubxn4, Crk, Clk1, Tspan3, Sumo2, Heca, Gnaq,
Cul3, Ric1, Arhgap35, Ylpm1, Srf, Hprt1, Snx13, Sidt2, Scand1, Plcg1, Mrpl33, Cnbd2, H1f0, Zfp282, Rnf14, Ints9, Hmbox1, Rhbdd3, Ewsr1, Zfp433, Pbrm1, Gm32687, Psmc6, Ecpas, Traf3,
Oser1, Nedd1, Kif20a, Brd8, Trmt1l, Swt1, Sugp1, Sart1, Nf1, Mau2, Eif3d, Cnot11, Rmp24, Tmem11, Ndel1, Cab39, Zfand5, Oga, Cdk14, Trip11, Mier1, Sinhcaf, Sec62, Rps24, Parp8
